Organism: Homo sapiens
Source: Probes & Drugs

Targets (5):
- DPP8 (dipeptidyl peptidase 8): inhibitor; biochemical pActivity 5.43; cellular pActivity 5.43
- FAP (fibroblast activation protein alpha): inhibitor; biochemical pActivity 7.72; cellular pActivity 7.91
- DPP9 (dipeptidyl peptidase 9): inhibitor; biochemical pActivity 5.57; cellular pActivity 5.57
- DPP4 (dipeptidyl peptidase 4): inhibitor; biochemical pActivity 4.7
- PREP (prolyl endopeptidase): biochemical pActivity 8.74

Compound: compound 9 [PMID: 20718420]
